Organism: Mus musculus
Source: miEAA, miRPathDB GO Biological process mature

microRNAs (4):
mmu-miR-1a-3p mmu-miR-206-3p mmu-miR-222-3p mmu-miR-2861

microRNA set: neuron apoptotic process
